primary ciliary dyskinesia 26
Xenopus tropicalis, Alliance of Genome Resources disease annotations

A primary ciliary dyskinesia that is characterized by autosomal recessive inheritance with inner and outer dynein arm defect, neonatal respiratory distress, recurrent upper and lower airway disease, bronchiectasis, and variable occurence of laterality defects and has material basis in homozygous or compound heterozygous mutation in the C21ORF59 gene on chromosome 21q22.

Identifier: DOID:0110627
Synonyms: CFAP298-RELATED DISORDERS; CILD26; primary ciliary dyskinesia 26 with or without situs inversus
Parent terms: is a primary ciliary dyskinesia
Evidence codes: IEA electronic annotation

Associated genes (1):
- cfap298 (cilia and flagella associated protein 298): implicated via orthology, IEA based on CFAP298 (Hsa)
